Curated Gene Ontology annotations of one organism
Evidence codes: EXP inferred from experiment

extracellular region (cellular component, GO:0005576)
- br2GHc (Brevinin-2GHc): located in, EXP PMID:16979798
- br2GHb (Brevinin-2GHb): located in, EXP PMID:16979798
- P84860 (Brevinin-2GHa): located in, EXP PMID:16979798
- P84858 (Temporin-GH): located in, EXP PMID:16979798
- P84859 (Guentherin): located in, EXP PMID:16979798

Organism: Sylvirana guentheri
